Organism: Xenopus tropicalis
Source: Gene Ontology annotations
Aspect: molecular function
Evidence codes: IBA biological aspect of ancestor; IEA electronic annotation

Genes annotated directly: enables, IEA (6):
- rack1 (receptor for activated C kinase 1)
- cpeb2 (cytoplasmic polyadenylation element binding protein 2)
- cpeb4 (cytoplasmic polyadenylation element binding protein 4)
- aire
- cpeb3 (cytoplasmic polyadenylation element binding protein 3)
- cpeb1 (cytoplasmic polyadenylation element binding protein 1)

Genes annotated directly: enables, IBA (4):
cnbp, fmr1, frx1l, fxr1

Further genes annotated to more specific terms (16):
ctif dazl eif4ebp2 gigyf2 mif4gd nanos1 paip1 paip2b samd4a samd4b XB5726464 zfp36 zfp36l1 zfp36l2 zfp36l2l zfp36l2l.2

GO term: translation regulator activity
Any molecular function involved in the regulation of initiation, activation, perpetuation, repression or termination of polypeptide synthesis at the ribosome.
Identifier: GO:0045182
Parent terms: is a molecular_function
Child terms with annotated genes: translation activator activity (4); translation repressor activity (17)
